Organism: Homo sapiens
Source: Enrichr library Jensen TISSUES
Set type: genes or proteins expressed in a tissue or cell type
Resource: http://tissues.jensenlab.org/

Genes (21):
- ARID2 (AT-rich interaction domain 2)
- C1D (C1D nuclear receptor corepressor)
- CDC27 (cell division cycle 27)
- CENPI (centromere protein I)
- CORO7 (coronin 7)
- DOCK1 (dedicator of cytokinesis 1)
- ELMO1 (engulfment and cell motility 1)
- ELMO2 (engulfment and cell motility 2)
- ELMO3 (engulfment and cell motility 3)
- ENDOG (endonuclease G)
- EXOG (exo/endonuclease G)
- GULP1 (GULP PTB domain containing engulfment adaptor 1)
- IFT122 (intraflagellar transport 122)
- INPP5E (inositol polyphosphate-5-phosphatase E)
- MPHOSPH10 (M-phase phosphoprotein 10)
- NUCB1 (nucleobindin 1)
- PIF1 (PIF1 5'-to-3' DNA helicase)
- PPARA (peroxisome proliferator activated receptor alpha)
- SUPV3L1 (Suv3 like RNA helicase)
- UTP3 (UTP3 small subunit processome component)
- WDR35 (WD repeat domain 35)

Gene set: nuc1
